Organism: Homo sapiens
Source: DGIdb

Targets (5):
- GLP1R (glucagon like peptide 1 receptor): DTC
- NFE2L2 (NFE2 like bZIP transcription factor 2): DTC
- IDH1 (isocitrate dehydrogenase (NADP(+)) 1): DTC
- ATAD5 (ATPase family AAA domain containing 5): DTC
- KDM4A (lysine demethylase 4A): DTC

Compound: GNF-PF-4012
